Organism: Homo sapiens
Source: DisGeNET, curated associations
Class: Injury or Poisoning

Associated genes (4):
- ACHE (acetylcholinesterase (Yt blood group)): score 0.30; CTD; 3 papers
- BCHE (butyrylcholinesterase): score 0.30; CTD; 8 papers
- PEPD (peptidase D): score 0.30; CTD; 1 papers
- PON1 (paraoxonase 1): score 0.30; CTD; 7 papers

Disease: Organothiophosphate Poisoning
UMLS: C3494248
